# tRNA-guanine transglycosylase complex

Organism: Drosophila melanogaster
Source: Gene Ontology annotations
Aspect: cellular component
Evidence codes: ISS sequence or structural similarity

A protein complex that catalyzes the base-exchange of a guanine residue with queuine at the wobble position of the anticodon of tRNAs. The eukaryotic tRNA-guanine transglycosylase exists as a heterodimer of a catalytic subunit (QTRT1 in humans) and an accessory subunit (QTRT2 in humans), whereas the bacterial enzyme is homodimeric.

Genes annotated directly (2):
- Tgt (tRNA-guanine transglycosylase): part of, ISS
- CG3434 (uncharacterized protein): part of, ISS

Identifier: GO:0120507
Synonyms: queuine tRNA-ribosyltransferase complex; TGT
Parent terms: is a transferase complex
